# BH4-deficient hyperphenylalaninemia A

Organism: Xenopus tropicalis
Source: Alliance of Genome Resources disease annotations
Evidence codes: IEA electronic annotation

A tetrahydrobiopterin (BH4)-deficient hyperphenylalaninemia that is characterized by hyperphenylalaninemia, depletion of the neurotransmitters dopamine and serotonin, and progressive cognitive and motor deficits that has material basis in autosomal recessive inheritance of mutation in the gene encoding 6-pyruvoyl-tetrahydropterin synthase (PTS) on chromosome 11q23.1.

Associated genes (1):
- pts (6-pyruvoyltetrahydropterin synthase): implicated via orthology, IEA based on PTS (Hsa), Pts (Mmu)

Identifier: DOID:0090106
Synonyms: 6-pyruvoyl-tetrahydrobiopterin synthase deficiency; 6-pyruvoyl-tetrahydropterin synthase deficiency; HPABH4A; Hyperphenylalaninemia, BH4-Deficient, Type A; Hyperphenylalaninemia due to 6-pyruvoyltetrahydropterin synthase deficiency; PTS Deficiency
Parent terms: is a autosomal recessive disease; is a tetrahydrobiopterin (BH4)-deficient hyperphenylalaninemia; is a phenylketonuria
